Gene group: EMSY complex
Species: Homo sapiens
Database: HGNC gene groups
Description: References: PMID:26841866.
Identifier: HGNC group 1243

Members (12):
- MORF4L2 (mortality factor 4 like 2)
- HDAC2 (histone deacetylase 2)
- SIN3B (SIN3 transcription regulator family member B)
- RBBP4 (RB binding protein 4, chromatin remodeling factor)
- GATAD1 (GATA zinc finger domain containing 1)
- MORF4L1 (mortality factor 4 like 1)
- SIN3A (SIN3 transcription regulator family member A)
- RBBP7 (RB binding protein 7, chromatin remodeling factor)
- KDM5A (lysine demethylase 5A)
- HDAC1 (histone deacetylase 1)
- PHF12 (PHD finger protein 12)
- EMSY (EMSY transcriptional repressor, BRCA2 interacting)
